PEHO-like syndrome ORPHA:99807
Homo sapiens, Enrichr library Orphanet Augmented 2021

Set type: genes associated with a disease
Resource: http://www.orphadata.org/

Genes (101):
- TCF12 (transcription factor 12)
- KATNAL1 (katanin catalytic subunit A1 like 1)
- QKI (QKI, KH domain containing RNA binding)
- AGO3 (argonaute RISC catalytic component 3)
- DNM1L (dynamin 1L)
- CEP170 (centrosomal protein 170)
- CLASP1 (cytoplasmic linker associated protein 1)
- AGPS (alkylglycerone phosphate synthase)
- PCM1 (pericentriolar material 1)
- CCDC88A (coiled-coil and HOOK domain protein 88A)
- HYCC1 (hyccin PI4KA lipid kinase complex subunit 1)
- KIDINS220 (kinase D interacting substrate 220)
- SRGAP2C (SLIT-ROBO Rho GTPase activating protein 2C)
- QSER1 (glutamine and serine rich 1)
- USP34 (ubiquitin specific peptidase 34)
- CEP290 (centrosomal protein 290)
- TUT4 (terminal uridylyl transferase 4)
- CNTLN (centlein)
- TCF4 (transcription factor 4)
- RIF1 (replication timing regulatory factor 1)
- ZNF451 (zinc finger protein 451)
- DOCK7 (dedicator of cytokinesis 7)
- TTC28 (tetratricopeptide repeat domain 28)
- FAT3 (FAT atypical cadherin 3)
- ZEB2 (zinc finger E-box binding homeobox 2)
- RUFY3 (RUN and FYVE domain containing 3)
- CCDC82 (coiled-coil domain containing 82)
- FER (FER tyrosine kinase)
- MACF1 (microtubule actin crosslinking factor 1)
- TAOK1 (TAO kinase 1)
- ZMYM4 (zinc finger MYM-type containing 4)
- TTBK2 (tau tubulin kinase 2)
- GPATCH2L (G-patch domain containing 2 like)
- SACS (sacsin molecular chaperone)
- ANKRD36 (ankyrin repeat domain 36)
- HACE1 (HECT domain and ankyrin repeat containing E3 ubiquitin protein ligase 1)
- SPAG9 (sperm associated antigen 9)
- ZNF638 (zinc finger protein 638)
- KIF1B (kinesin family member 1B)
- SYT11 (synaptotagmin 11)
- RBM26 (RNA binding motif protein 26)
- BDP1 (BDP1 general transcription factor IIIB subunit)
- MAP4K4 (mitogen-activated protein kinase kinase kinase kinase 4)
- SUZ12P1 (SUZ12 pseudogene 1)
- NEMF (nuclear export mediator factor)
- NAV3 (neuron navigator 3)
- MYO9A (myosin IXA)
- SGTB (small glutamine rich tetratricopeptide repeat co-chaperone beta)
- INPP5F (inositol polyphosphate-5-phosphatase F)
- PPIP5K2 (diphosphoinositol pentakisphosphate kinase 2)
- ACSL4 (acyl-CoA synthetase long chain family member 4)
- PURG (purine rich element binding protein G)
- PEAK1 (pseudopodium enriched atypical kinase 1)
- NEK1 (NIMA related kinase 1)
- USP49 (ubiquitin specific peptidase 49)
- TTL (tubulin tyrosine ligase)
- MYCBP2 (MYC binding protein 2)
- ZC3H13 (zinc finger CCCH-type containing 13)
- EIF4G3 (eukaryotic translation initiation factor 4 gamma 3)
- APC (APC regulator of Wnt signaling pathway)
- AGPAT4 (1-acylglycerol-3-phosphate O-acyltransferase 4)
- STARD9 (StAR related lipid transfer domain containing 9)
- PHIP (PHIP subunit of CUL4-Ring ligase complex)
- ZNF655 (zinc finger protein 655)
- REV3L (REV3 like, DNA directed polymerase zeta catalytic subunit)
- BOD1L1 (biorientation of chromosomes in cell division 1 like 1)
- ZSCAN30 (zinc finger and SCAN domain containing 30)
- FAM135A (family with sequence similarity 135 member A)
- DENND5B (DENN domain containing 5B)
- ATRX (ATRX chromatin remodeler)
- SHPRH (SNF2 histone linker PHD RING helicase)
- HOOK3 (hook microtubule tethering protein 3)
- RAPGEF2 (Rap guanine nucleotide exchange factor 2)
- PCDH9 (protocadherin 9)
- POLK (DNA polymerase kappa)
- CLASP2 (cytoplasmic linker associated protein 2)
- RAB11FIP2 (RAB11 family interacting protein 2)
- MTMR9 (myotubularin related protein 9)
- SLC35B4 (solute carrier family 35 member B4)
- PIKFYVE (phosphoinositide kinase, FYVE-type zinc finger containing)
- FSD1L (fibronectin type III and SPRY domain containing 1 like)
- AKT3 (AKT serine/threonine kinase 3)
- SRGAP2B (SLIT-ROBO Rho GTPase activating protein 2B)
- ANKRD26 (ankyrin repeat domain 26)
- NREP (neuronal regeneration related protein)
- ZNF660 (zinc finger protein 660)
- ZDHHC17 (zDHHC palmitoyltransferase 17)
- RUFY2 (RUN and FYVE domain containing 2)
- BCAT1 (branched chain amino acid transaminase 1)
- GNB4 (G protein subunit beta 4)
- MYO5A (myosin VA)
- FMNL2 (formin like 2)
- ZNF519 (zinc finger protein 519)
- DMXL2 (Dmx like 2)
- DPYSL2 (dihydropyrimidinase like 2)
- CPLANE1 (ciliogenesis and planar polarity effector complex subunit 1)
- PCNX4 (pecanex 4)
- CHD9 (chromodomain helicase DNA binding protein 9)
- RSF1 (remodeling and spacing factor 1)
- SLF2 (SMC5/6 complex localization factor 2)
- PTBP2 (polypyrimidine tract binding protein 2)
